Bitis rhinoceros: curated Gene Ontology annotations
Source: UniProt-GOA
Evidence codes: EXP inferred from experiment; IDA direct assay; ISS sequence or structural similarity

extracellular region (cellular component, GO:0005576)
- P86497 (Snake venom serine protease rhinocerase): located in, EXP PMID:17559253
- P0DV80 (Bradykinin-potentiating peptide 10 g-AP): located in, EXP PMID:28670326
- D8MIA0 (Snake venom serine protease homolog rhinocerase 2): located in, EXP PMID:17559253
- D8MIA1 (Snake venom serine protease homolog rhinocerase 3): located in, EXP PMID:17559253
- P0DRK0 (Proline-rich peptide 10a): located in, IDA PMID:25688758
- P0DV81 (Bradykinin-potentiating peptide-like): located in, EXP PMID:28670326
- D8MIA3 (Snake venom serine protease rhinocerase 5): located in, EXP PMID:17559253
- D8MIA2 (Snake venom serine protease rhinocerase 4): located in, EXP PMID:17559253

plasma membrane (cellular component, GO:0005886)
- D3UW23 (Glutamyl aminopeptidase): located in, ISS

glutamyl aminopeptidase activity (molecular function, GO:0004230)
- D3UW23: enables, EXP PMID:20706583

metalloendopeptidase inhibitor activity (molecular function, GO:0008191)
- P0DRK0: enables, IDA PMID:25688758

venom-mediated vasodilation via suppression of angiotensin maturation (biological process, GO:0140166)
- P0DRK0: involved in, IDA PMID:25688758
